Relations of Homo sapiens LINC01018 in curated interaction databases, through Pathway Commons

LINC01018 interacts with KHDRBS2 (BioGRID) [PMID 25416956]; TRIM23 (BioGRID) [PMID 25416956].